Organism: Homo sapiens
Source: miEAA, GO Annotations indirect mature

microRNAs (476):
hsa-let-7a-2-3p, hsa-let-7b-5p, hsa-let-7g-3p, hsa-miR-103a-3p, hsa-miR-106a-3p, hsa-miR-106b-5p, hsa-miR-107, hsa-miR-10a-5p, hsa-miR-10b-5p, hsa-miR-1180-3p, hsa-miR-1202, hsa-miR-1207-5p, hsa-miR-122-5p, hsa-miR-1225-3p, hsa-miR-1226-5p, hsa-miR-1228-5p, hsa-miR-1234-3p, hsa-miR-124-3p, hsa-miR-1245b-3p, hsa-miR-1248, hsa-miR-1249-5p, hsa-miR-1255a, hsa-miR-1255b-5p, hsa-miR-1256, hsa-miR-125a-5p,
hsa-miR-1260a, hsa-miR-1260b, hsa-miR-127-5p, hsa-miR-1272, hsa-miR-1273h-5p, hsa-miR-1275, hsa-miR-1277-5p, hsa-miR-128-3p, hsa-miR-1285-5p, hsa-miR-1286, hsa-miR-1287-3p, hsa-miR-129-5p, hsa-miR-1294, hsa-miR-1296-3p, hsa-miR-1296-5p, hsa-miR-1302, hsa-miR-1303, hsa-miR-130b-3p, hsa-miR-130b-5p, hsa-miR-1322, hsa-miR-1343-5p, hsa-miR-138-5p, hsa-miR-141-3p, hsa-miR-141-5p, hsa-miR-142-3p,
hsa-miR-143-3p, hsa-miR-143-5p, hsa-miR-145-5p, hsa-miR-148a-3p, hsa-miR-149-3p, hsa-miR-149-5p, hsa-miR-150-5p, hsa-miR-154-3p, hsa-miR-155-5p, hsa-miR-15a-5p, hsa-miR-15b-5p, hsa-miR-16-5p, hsa-miR-17-5p, hsa-miR-181d-3p, hsa-miR-183-5p, hsa-miR-185-5p, hsa-miR-188-3p, hsa-miR-188-5p, hsa-miR-1908-5p, hsa-miR-1910-3p, hsa-miR-1914-5p, hsa-miR-192-3p, hsa-miR-192-5p, hsa-miR-193a-5p, hsa-miR-193b-3p,
hsa-miR-193b-5p, hsa-miR-195-5p, hsa-miR-196a-3p, hsa-miR-197-3p, hsa-miR-1972, hsa-miR-1976, hsa-miR-200a-3p, hsa-miR-204-5p, hsa-miR-21-5p, hsa-miR-211-3p, hsa-miR-211-5p, hsa-miR-2114-3p, hsa-miR-214-3p, hsa-miR-215-3p, hsa-miR-216a-3p, hsa-miR-219a-2-3p, hsa-miR-219b-3p, hsa-miR-221-5p, hsa-miR-222-3p, hsa-miR-2277-3p, hsa-miR-23a-3p, hsa-miR-23b-3p, hsa-miR-24-3p, hsa-miR-2467-3p, hsa-miR-2682-5p,
hsa-miR-26a-5p, hsa-miR-26b-5p, hsa-miR-3065-3p, hsa-miR-30a-5p, hsa-miR-30b-3p, hsa-miR-30b-5p, hsa-miR-30c-5p, hsa-miR-30d-5p, hsa-miR-30e-5p, hsa-miR-3122, hsa-miR-3127-3p, hsa-miR-3128, hsa-miR-3135b, hsa-miR-3150a-3p, hsa-miR-3150b-3p, hsa-miR-3153, hsa-miR-3154, hsa-miR-3156-3p, hsa-miR-3163, hsa-miR-3170, hsa-miR-3174, hsa-miR-3175, hsa-miR-3177-5p, hsa-miR-3179, hsa-miR-3183,
hsa-miR-3187-3p, hsa-miR-3189-5p, hsa-miR-3191-3p, hsa-miR-3192-5p, hsa-miR-3194-5p, hsa-miR-3197, hsa-miR-3200-5p, hsa-miR-320a-3p, hsa-miR-320e, hsa-miR-324-3p, hsa-miR-331-3p, hsa-miR-335-5p, hsa-miR-342-5p, hsa-miR-34a-5p, hsa-miR-34b-5p, hsa-miR-34c-3p, hsa-miR-3606-3p, hsa-miR-3606-5p, hsa-miR-3614-5p, hsa-miR-3616-3p, hsa-miR-3616-5p, hsa-miR-3619-3p, hsa-miR-3620-3p, hsa-miR-3622a-5p, hsa-miR-3652,
hsa-miR-365a-3p, hsa-miR-365b-3p, hsa-miR-3664-5p, hsa-miR-3681-3p, hsa-miR-3685, hsa-miR-3689a-3p, hsa-miR-3689b-3p, hsa-miR-3689c, hsa-miR-3714, hsa-miR-376c-3p, hsa-miR-377-5p, hsa-miR-378a-5p, hsa-miR-382-3p, hsa-miR-383-3p, hsa-miR-384, hsa-miR-3913-5p, hsa-miR-3919, hsa-miR-3928-5p, hsa-miR-3934-3p, hsa-miR-3972, hsa-miR-3974, hsa-miR-410-3p, hsa-miR-411-5p, hsa-miR-424-5p, hsa-miR-4257,
hsa-miR-4260, hsa-miR-4270, hsa-miR-4271, hsa-miR-4280, hsa-miR-4282, hsa-miR-4287, hsa-miR-4289, hsa-miR-4298, hsa-miR-4301, hsa-miR-4306, hsa-miR-4311, hsa-miR-4316, hsa-miR-432-5p, hsa-miR-4328, hsa-miR-4423-3p, hsa-miR-4425, hsa-miR-4427, hsa-miR-4430, hsa-miR-4433b-3p, hsa-miR-4434, hsa-miR-4435, hsa-miR-4441, hsa-miR-4443, hsa-miR-4454, hsa-miR-4463,
hsa-miR-4480, hsa-miR-4481, hsa-miR-449b-3p, hsa-miR-449c-5p, hsa-miR-450a-2-3p, hsa-miR-4510, hsa-miR-4516, hsa-miR-4524a-3p, hsa-miR-4524b-3p, hsa-miR-4525, hsa-miR-4528, hsa-miR-4539, hsa-miR-4635, hsa-miR-4639-3p, hsa-miR-4642, hsa-miR-4650-5p, hsa-miR-4655-5p, hsa-miR-4662a-5p, hsa-miR-4664-3p, hsa-miR-4665-3p, hsa-miR-4665-5p, hsa-miR-4668-5p, hsa-miR-4676-5p, hsa-miR-4680-3p, hsa-miR-4684-3p,
hsa-miR-4688, hsa-miR-4691-5p, hsa-miR-4694-3p, hsa-miR-4699-5p, hsa-miR-4700-3p, hsa-miR-4701-5p, hsa-miR-4705, hsa-miR-4706, hsa-miR-4709-3p, hsa-miR-4716-3p, hsa-miR-4719, hsa-miR-4721, hsa-miR-4722-3p, hsa-miR-4723-3p, hsa-miR-4728-5p, hsa-miR-4731-5p, hsa-miR-4736, hsa-miR-4742-3p, hsa-miR-4745-5p, hsa-miR-4749-5p, hsa-miR-4753-3p, hsa-miR-4754, hsa-miR-4755-5p, hsa-miR-4756-3p, hsa-miR-4758-3p,
hsa-miR-4761-3p, hsa-miR-4762-3p, hsa-miR-4763-3p, hsa-miR-4768-3p, hsa-miR-4768-5p, hsa-miR-4770, hsa-miR-4776-5p, hsa-miR-4781-5p, hsa-miR-4784, hsa-miR-4789-5p, hsa-miR-4795-5p, hsa-miR-4797-5p, hsa-miR-483-5p, hsa-miR-484, hsa-miR-485-3p, hsa-miR-486-3p, hsa-miR-487a-3p, hsa-miR-491-5p, hsa-miR-493-5p, hsa-miR-497-5p, hsa-miR-5006-3p, hsa-miR-5008-3p, hsa-miR-500b-3p, hsa-miR-5010-3p, hsa-miR-5010-5p,
hsa-miR-5011-5p, hsa-miR-504-3p, hsa-miR-5088-3p, hsa-miR-5088-5p, hsa-miR-5093, hsa-miR-511-5p, hsa-miR-512-5p, hsa-miR-513a-3p, hsa-miR-513c-3p, hsa-miR-5187-3p, hsa-miR-5187-5p, hsa-miR-5193, hsa-miR-521, hsa-miR-526b-5p, hsa-miR-539-3p, hsa-miR-541-3p, hsa-miR-541-5p, hsa-miR-545-5p, hsa-miR-548a-3p, hsa-miR-548ac, hsa-miR-548ae-3p, hsa-miR-548ah-3p, hsa-miR-548aj-3p, hsa-miR-548am-3p, hsa-miR-548an,
hsa-miR-548aq-3p, hsa-miR-548ar-3p, hsa-miR-548av-3p, hsa-miR-548az-3p, hsa-miR-548bb-3p, hsa-miR-548c-3p, hsa-miR-548d-3p, hsa-miR-548e-3p, hsa-miR-548f-3p, hsa-miR-548g-3p, hsa-miR-548h-3p, hsa-miR-548j-3p, hsa-miR-548q, hsa-miR-548s, hsa-miR-548x-3p, hsa-miR-548z, hsa-miR-555, hsa-miR-5571-3p, hsa-miR-5572, hsa-miR-5582-5p, hsa-miR-5584-5p, hsa-miR-5585-3p, hsa-miR-5589-5p, hsa-miR-562, hsa-miR-5681a,
hsa-miR-5683, hsa-miR-5692a, hsa-miR-5693, hsa-miR-5698, hsa-miR-5699-5p, hsa-miR-5702, hsa-miR-5703, hsa-miR-573, hsa-miR-575, hsa-miR-588, hsa-miR-590-5p, hsa-miR-6079, hsa-miR-6086, hsa-miR-6088, hsa-miR-6126, hsa-miR-6127, hsa-miR-6129, hsa-miR-6130, hsa-miR-6132, hsa-miR-6133, hsa-miR-615-3p, hsa-miR-623, hsa-miR-627-5p, hsa-miR-649, hsa-miR-6499-3p,
hsa-miR-650, hsa-miR-6500-3p, hsa-miR-6508-5p, hsa-miR-651-3p, hsa-miR-6510-5p, hsa-miR-6511a-5p, hsa-miR-6515-5p, hsa-miR-654-5p, hsa-miR-660-3p, hsa-miR-663a, hsa-miR-663b, hsa-miR-671-5p, hsa-miR-6727-3p, hsa-miR-6731-5p, hsa-miR-6732-5p, hsa-miR-6733-5p, hsa-miR-6734-5p, hsa-miR-6736-3p, hsa-miR-6737-3p, hsa-miR-6739-5p, hsa-miR-6743-5p, hsa-miR-6744-5p, hsa-miR-6751-5p, hsa-miR-6752-3p, hsa-miR-6754-5p,
hsa-miR-6756-3p, hsa-miR-6756-5p, hsa-miR-6757-3p, hsa-miR-6757-5p, hsa-miR-6763-5p, hsa-miR-6765-5p, hsa-miR-6766-5p, hsa-miR-6769a-3p, hsa-miR-6769b-3p, hsa-miR-6770-5p, hsa-miR-6773-3p, hsa-miR-6777-5p, hsa-miR-6779-5p, hsa-miR-6780a-5p, hsa-miR-6785-5p, hsa-miR-6787-3p, hsa-miR-6787-5p, hsa-miR-6790-3p, hsa-miR-6792-3p, hsa-miR-6794-3p, hsa-miR-6794-5p, hsa-miR-6795-5p, hsa-miR-6797-5p, hsa-miR-6799-5p, hsa-miR-6801-5p,
hsa-miR-6802-3p, hsa-miR-6803-5p, hsa-miR-6804-5p, hsa-miR-6806-3p, hsa-miR-6808-5p, hsa-miR-6809-3p, hsa-miR-6817-3p, hsa-miR-6820-5p, hsa-miR-6821-3p, hsa-miR-6822-3p, hsa-miR-6823-3p, hsa-miR-6825-5p, hsa-miR-6827-5p, hsa-miR-6828-5p, hsa-miR-6830-3p, hsa-miR-6832-5p, hsa-miR-6833-3p, hsa-miR-6834-5p, hsa-miR-6835-5p, hsa-miR-6836-5p, hsa-miR-6838-5p, hsa-miR-6844, hsa-miR-6854-5p, hsa-miR-6855-5p, hsa-miR-6858-3p,
hsa-miR-6864-5p, hsa-miR-6865-3p, hsa-miR-6866-3p, hsa-miR-6870-3p, hsa-miR-6871-5p, hsa-miR-6873-3p, hsa-miR-6879-3p, hsa-miR-6881-5p, hsa-miR-6883-5p, hsa-miR-6887-5p, hsa-miR-6889-5p, hsa-miR-6893-5p, hsa-miR-7-5p, hsa-miR-7106-3p, hsa-miR-7106-5p, hsa-miR-7107-5p, hsa-miR-7108-5p, hsa-miR-7109-5p, hsa-miR-7110-3p, hsa-miR-7111-3p, hsa-miR-7150, hsa-miR-7155-5p, hsa-miR-7157-3p, hsa-miR-7515, hsa-miR-758-3p,
hsa-miR-765, hsa-miR-766-5p, hsa-miR-7850-5p, hsa-miR-7851-3p, hsa-miR-7855-5p, hsa-miR-7975, hsa-miR-8067, hsa-miR-8068, hsa-miR-8073, hsa-miR-8081, hsa-miR-8085, hsa-miR-8485, hsa-miR-873-3p, hsa-miR-877-3p, hsa-miR-885-3p, hsa-miR-891a-3p, hsa-miR-921, hsa-miR-924, hsa-miR-92a-1-5p, hsa-miR-92a-3p, hsa-miR-92b-5p, hsa-miR-93-3p, hsa-miR-937-5p, hsa-miR-939-5p, hsa-miR-940,
hsa-miR-9500

microRNA set: histone H4-K5 acetylation (GO:0043981)
